GO term: threonyl-tRNA aminoacylation
Species: Danio rerio
Database: Gene Ontology annotations
Description: The process of coupling threonine to threonyl-tRNA, catalyzed by threonyl-tRNA synthetase. The threonyl-tRNA synthetase is a class-II synthetase. The activated amino acid is transferred to the 3'-OH group of a threonine-accetping tRNA.
Identifier: GO:0006435
Parent terms: is a tRNA aminoacylation for protein translation
Aspect: biological process
Evidence codes: IBA biological aspect of ancestor; IEA electronic annotation

Genes annotated directly (2):
- tars2 (threonyl-tRNA synthetase 2, mitochondrial): involved in, IEA; IBA
- tars3 (threonyl-tRNA synthetase 3): involved in, IEA
